Brody myopathy
Caenorhabditis elegans, Alliance of Genome Resources disease annotations

A neuromuscular disease is characterized by difficulty relaxing muscles and muscle stiffness following exercise or other strenuous activity and is located in skeletal muscles.

Identifier: DOID:0050692
Synonyms: autosomal recessive Brody myopathy; Brody disease
Parent terms: is a atrophic muscular disease
Evidence codes: IEA electronic annotation

Associated genes (1):
- sca-1 (Calcium-transporting ATPase): implicated via orthology, IEA based on ATP2A1 (Hsa), SERCA (Dme), atp2a1 (Dre)
